Ticlopidine
Homo sapiens, Harmonizome dataset CTD Gene-Chemical Interactions

A thienopyridine that has formula C14H14ClNS. (Chemical Entities of Biological Interest Ontology, CHEBI_9588)

Link: http://ctdbase.org/detail.go?type=chem&acc=D013988
Set type: chemical
Association: gene-chemical associations by manual literature curation
Measurement: association by literature curation

Genes (13):
- ABCB11 (ATP binding cassette subfamily B member 11)
- ABCC2 (ATP binding cassette subfamily C member 2)
- CASP3 (caspase 3)
- CASP7 (caspase 7)
- COL18A1 (collagen type XVIII alpha 1 chain)
- CYP1A2 (cytochrome P450 family 1 subfamily A member 2)
- CYP2B6 (cytochrome P450 family 2 subfamily B member 6)
- CYP2C19 (cytochrome P450 family 2 subfamily C member 19)
- CYP2C8 (cytochrome P450 family 2 subfamily C member 8)
- CYP2C9 (cytochrome P450 family 2 subfamily C member 9)
- CYP2D6 (cytochrome P450 family 2 subfamily D member 6 (gene/pseudogene))
- CYP3A4 (cytochrome P450 family 3 subfamily A member 4)
- CYP3A5 (cytochrome P450 family 3 subfamily A member 5)
